Organism: Caenorhabditis elegans
Source: Gene Ontology annotations
Aspect: biological process
Evidence codes: IGI genetic interaction; IMP mutant phenotype; NAS non-traceable author statement

Genes annotated directly (7):
- hen-1 (HEsitatioN behavior): involved in, IGI with scd-2 (occurs in AIA) PMID:21414922; IMP (occurs in AIA) PMID:21414922
- pkc-1 (Protein kinase C;Protein kinase C-like 1B): involved in, IGI with cng-1 (occurs in AIA) PMID:21414922; IGI with scd-2 (occurs in AIA) PMID:21414922; IGI with gcy-28 (occurs in AIA) PMID:21414922; IMP (occurs in AIA) PMID:21414922
- cng-1 (Cyclic nucleotide-binding domain-containing protein): involved in, IGI with pkc-1 (occurs in AIA) PMID:21414922; IGI with gcy-28 (occurs in AIA) PMID:21414922; IMP (occurs in AIA) PMID:21414922
- scd-2 (ALK tyrosine kinase receptor homolog scd-2): involved in, IGI with hen-1 (occurs in AIA) PMID:21414922; IGI with pkc-1 (occurs in AIA) PMID:21414922; IGI with gcy-28 (occurs in AIA) PMID:21414922; IMP (occurs in AIA) PMID:21414922
- ilcr-2 (Interleukin cytokine receptor-related protein 2): involved in, NAS PMID:28099418
- gcy-28 (Receptor-type guanylate cyclase gcy-28): involved in, IGI with scd-2 (occurs in AIA) PMID:21414922; IGI with pkc-1 (occurs in AIA) PMID:21414922; IMP PMID:21414922
- ilcr-1 (Interleukin cytokine receptor-related protein 1): involved in, NAS PMID:28099418

Complexes and other annotated entities (1):
- Interleukin-17-like receptor complex: involved in, NAS PMID:28099418

GO term: sensory processing
Any neural process required for an organism to sense and interpret the dimensions of a sensory experience: modality, location, intensity and affect.
Identifier: GO:0050893
Parent terms: is a cognition; part of sensory perception
